Organism: Homo sapiens
Source: DSigDB
Evidence: kinase inhibitor profiling, MRC panel

Targets (13):
- RPS6KB1 (ribosomal protein S6 kinase B1): 15.0% of control activity at 50.00uM
- PIM3 (Pim-3 proto-oncogene, serine/threonine kinase): 2.0% of control activity at 50.00uM
- MELK (maternal embryonic leucine zipper kinase): 8.0% of control activity at 50.00uM
- RPS6KA1 (ribosomal protein S6 kinase A1): 15.0% of control activity at 50.00uM
- PIM1 (Pim-1 proto-oncogene, serine/threonine kinase): 4.0% of control activity at 50.00uM
- BRSK2 (BR serine/threonine kinase 2): 13.0% of control activity at 50.00uM
- CHEK2 (checkpoint kinase 2): 14.0% of control activity at 50.00uM
- MAPK15 (mitogen-activated protein kinase 15): 10.0% of control activity at 10.00uM; 12.0% of control activity at 50.00uM
- HIPK2 (homeodomain interacting protein kinase 2): 3.0% of control activity at 50.00uM
- MYLK (myosin light chain kinase): 15.0% of control activity at 50.00uM
- DYRK3 (dual specificity tyrosine phosphorylation regulated kinase 3): 8.0% of control activity at 10.00uM; 2.0% of control activity at 50.00uM
- HIPK3 (homeodomain interacting protein kinase 3): 12.0% of control activity at 50.00uM
- DYRK2 (dual specificity tyrosine phosphorylation regulated kinase 2): 15.0% of control activity at 10.00uM; 1.0% of control activity at 50.00uM

Compound: Resveratrol
